# GOCC_RQC_COMPLEX

Organism: Homo sapiens
Source: MSigDB 2026.2.Hs, GO cellular component

RQC complex

Members (6):
VCP TCF25 UFD1 NEMF LTN1 NPLOC4

Exact source: GO:1990112
